Organism: Homo sapiens
Source: GenCC gene-disease validity submissions

Genes (1):
- ODAD3 (outer dynein arm docking complex subunit 3): definitive (autosomal recessive, ClinGen) PMID:23715323 PMID:24067530; strong (autosomal recessive, Labcorp Genetics (formerly Invitae)) PMID:25192045 PMID:30504913; strong (autosomal recessive, G2P) PMID:25192045

Disease: primary ciliary dyskinesia 30
Identifier: MONDO:0014465
